# HIPK1

Organism: Homo sapiens
Source: miEAA, miRTarBase mature

microRNAs (40):
hsa-let-7b-5p, hsa-let-7e-5p, hsa-miR-1255a, hsa-miR-1255b-5p, hsa-miR-1260b, hsa-miR-19b-3p, hsa-miR-26b-5p, hsa-miR-3065-5p, hsa-miR-3163, hsa-miR-3529-3p, hsa-miR-3616-5p, hsa-miR-3655, hsa-miR-3681-5p, hsa-miR-4433b-5p, hsa-miR-4646-3p, hsa-miR-4762-5p, hsa-miR-484, hsa-miR-5004-5p, hsa-miR-520d-5p, hsa-miR-524-5p, hsa-miR-548ao-5p, hsa-miR-548ax, hsa-miR-548e-5p, hsa-miR-5585-5p, hsa-miR-5689,
hsa-miR-573, hsa-miR-590-3p, hsa-miR-6080, hsa-miR-615-3p, hsa-miR-6744-5p, hsa-miR-6849-5p, hsa-miR-6894-5p, hsa-miR-7-1-3p, hsa-miR-7-2-3p, hsa-miR-7154-3p, hsa-miR-765, hsa-miR-766-5p, hsa-miR-7847-3p, hsa-miR-877-3p, hsa-miR-92a-3p
